positive regulation of smooth muscle contraction
Homo sapiens, miEAA, miRPathDB GO Biological process mature

microRNAs (2):
hsa-miR-4520-3p hsa-miR-4520-2-3p
